# 2p21 microdeletion syndrome

Organism: Homo sapiens
Source: DisGeNET, curated associations
Class: Disease or Syndrome

Associated genes (4):
- PPM1B (protein phosphatase, Mg2+/Mn2+ dependent 1B): score 0.30; ORPHANET; 1 papers
- SLC3A1 (solute carrier family 3 member 1): score 0.30; ORPHANET; 1 papers
- PREPL (prolyl endopeptidase like): score 0.30; ORPHANET; 1 papers
- CAMKMT (calmodulin-lysine N-methyltransferase): score 0.30; ORPHANET; 1 papers

UMLS: C4304537
